Organism: Homo sapiens
Source: TFLink, small- and large-scale evidence (part 3 of 4)

Targets, continued:
GNAO1, CDC25C, ERGIC3, CCN3, SPMIP4, PARVB, PTPN23, PARN, TRIB2, MEN1, LRRC37B, BICDL2, LIN37, CTDSPL2, BAHD1, CTNS, SCO1, GREM2, ALG5, DNAI4, ABCF2, TMCO6, RBM45, FAM174A, VMA22,
UBE2O, AAR2, KCTD12, PTPN14, R3HCC1, SPHK1, DNAAF3, DKC1, ULBP2, CEMIP2, STIM2, ARID2, CNPY2, PARP6, MED18, PROCR, NR1H3, STARD3NL, DYNC1LI1, TCEA2, PSAT1, SMS, G0S2, SAE1, TSR1,
NKX2-3, CYB5D2, VCF1, LMAN1L, PKD2L2, TRIM24, ARMC7, ARL5B, GNAZ, ZNF347, OSR1, ZBTB43, WAC, PKNOX1, SDHAF3, TRAF2, ZBTB25, NHEJ1, ZNF180, TWSG1, XRN1, ACOX1, ASH2L, IER3, CCNH,
CAMKMT, GJE1, FOXD3, LYN, AURKAIP1, NHLRC3, SMKR1, EBF2, MTFP1, ERMP1, RAG1, DIPK1C, CEP68, STN1, ZSCAN29, IL26, SDK1, FBXO47, POLG, ICMT, TUBG2, ITGA10, WDR7, NUP155, HMCN1,
EPM2A, UNK, RBP7, KCTD18, MVB12B, DCAF12, DMD, HDAC4, MAGOHB, POLI, CFAP298-TCP10L, ERCC1, RUVBL1, SDR39U1, ROBO2, ADCK5, TEX30, EFCAB12, ZNF649, MED20, CKS1B, RAD18, POMGNT2, ANKRD24, MYRIP,
MCPH1, KIAA0513, TSPAN31, ZNF773, NDST1, RAB15, UBA52, OXLD1, OTUD6B, AARSD1, EMC7, YIPF4, C1QTNF4, EXD2, UNC5A, NPEPL1, NIPSNAP3B, AKIRIN1, PNISR, DIAPH3, LCE2A, NR2F2, ZSCAN31, RBM4B, OLFM2,
AKAP10, CLCN6, FAR1, MEGF10, SLC25A37, NME1, ACHE, H2AZ1, TOMM20, CDIN1, ZNF510, EXOSC1, CHURC1-FNTB, NFKBIL1, GCFC2, CAV1, MZT2B, IFT38, ZNF18, IFNGR1, RPS23, GSK3A, ZSWIM1, DOCK8, FIBCD1,
AIRE, WWP2, FOXK1, ZNF185, ZC3H4, SART1, NUSAP1, MCF2L2, TMEM181, GUK1, RAD51D, CEP295NL, MLLT10, TTC39A, ANKRD50, MORC3, ZNF273, GTF3C3, MAP7D1, CNPPD1, DCTN2, NEMP1, GPATCH2L, TCF3, PIGF,
SPRYD3, TOP2B, ZNF623, AEN, CYB561D2, C5orf63, TFPI, KLK2, DPF2, EMP3, ATF2, GTPBP3, YWHAE, LAP3, SLC32A1, PPFIBP1, CRIPT, TMEM144, ACSS2, DMPK, ZNF563, PPIH, CFI, HDIP1, HERC5,
CDKN2AIP, STAU2, TRAPPC2, FBXL19, GTF3C2, RNF40, RUSC1, ENTPD8, CSKMT, ZNF502, HSPA4L, USP7, MFHAS1, ESR2, MYL6, COBLL1, YIPF7, PCNX3, STARD13, GASK1A, HINFP, RNF19B, PGD, SHANK3, SYS1-DBNDD2,
PWWP2A, PLXNB1, BLTP3B, ATP5F1D, PRDX1, TP53RK, SMG1, SDCCAG8, WDR81, MBOAT1, SNRK, MCCC2, LIN7C, CCNB1IP1, PGK1, TRIM32, SNX5, REEP3, FBXO10, UBAC1, EMC9, SIN3A, CFAP97D1, UBE3B, MRPS24,
PRP4K, MEF2A, PLCB1, ARHGEF2, LACTBL1, IGFL4, MRPL36, TMEM184C, EIF4ENIF1, STK32A, PFDN4, PTK7, SLC30A9, PRCP, CHMP1A, AKR7A3, CAPN11, ADGRB1, UBLCP1, RPL4, ZNF268, KIF14, MAN2B2, TRIM67, DMRT2,
DGCR2, ZNF570, ZNF584, WASHC2C, NAPEPLD, FZR1, ACTR2, PITRM1, EBI3, ANXA6, MKLN1, SAMD9, NPHP1, BRINP3, GGA1, TCF20, HSPB9, CFAP57, RGL2, FAM171A2, GOPC, HACD3, MILR1, KRTAP10-9, POR,
TINF2, FNIP1, CEPT1, RRM2B, MTIF2, SLC22A7, CWF19L2, RAC2, RAD21, ZNF329, SLAMF9, INKA1, RABEP2, ZAR1L, HILPDA, ZNF106, NEURL2, MEIS2, RNASEK-C17orf49, ZNF418, SUGT1, TMEM45A, PIK3CD, HES5, PHKB,
FUT7, KCNK9, NAGA, S100A2, NCAPH2, BTNL8, AIF1L, MRPL38, TFB1M, PXN, IFT70B, GTPBP2, PDZD2, CAPNS1, ZSWIM6, ZFYVE27, SAYSD1, SVEP1, RYK, RRAGB, MBD3L1, CLP1, NFYB, SOBP, GLO1,
TKTL2, ACVR1, UTP6, CLU, CCDC71L, MFN2, MEF2D, RNF26, C18orf54, SYVN1, TSNARE1, FBXW4, RCC1L, PSMG3, OTUD1, CDC16, FOXL2NB, UFSP2, TNFRSF14, CAP1, LAMA3, TMEM271, GOLPH3L, COCH, CIB1,
TTC3, TBC1D5, SLC35A5, DLL4, GPR107, FILIP1L, PATZ1, CELF1, RPL38, RP1, FAM174B, CADM4, PPM1B, AURKA, CHML, NNT, EVA1B, EIF4A2, HSD17B12, ZHX1-C8orf76, MAPKAPK5, ANKRD13D, ACVR1B, CLMN, FIS1,
EEF1E1, RARG, MSH6, SERPINE2, ARCN1, MXD4, GEMIN5, KCNK10, GABRR1, GCK, CTHRC1, GON7, GSPT1, NOB1, TOP1MT, THYN1, TMEM67, GSDMD, CDK11B, TACC1, SCAI, MOGS, RHNO1, ZNF470, ARMC1,
UPP2, PNMA2, GGCT, ST6GALNAC1, SLC38A10, TRPC4AP, ADCY6, MAN1C1, UBL5, RECQL, TTLL6, PPIL3, ITPRID2, H2AC14, ZNF432, CABYR, CHMP4B, MRPL46, PRR12, RNF115, IFNAR1, DNAJC22, TAB3, SLC52A3, DGKE,
SYTL5, ARLN, MACROD2, RAD23A, SLC61A1, RAB30, LRWD1, NQO1, RCAN3, ZKSCAN1, DNAJC5B, ZNF483, TP73, ZFP30, IGFN1, NDUFB3, LRRC24, FUT4, NWD1, SGK3, TBC1D20, KBTBD8, FAM20C, BCO2, NUB1,
ADNP, HEBP1, MTNAP1, FAN1, LPCAT1, FIGN, VPS8, ZSCAN23, C19orf53, NF1, ZNF146, SLC13A3, HES7, MDN1, ZC2HC1A, ST3GAL3, DDX54, TSSK3, SLC35F2, PPP4R1, TAB1, SVIP, PLEKHA6, RNF44, GJB7,
HSF2BP, ENPP7, DKK2, PABPC4, ERCC6L, ATG4C, ZC3H11A, HES4, ZNF133, ELOVL3, CUEDC1, ASB13, LIMD1, PSMD8, HOXC9, TRAK1, RTCA, STAMBPL1, TMEM237, TMEM35B, TOMM22, COMMD9, MADD, ETV5, TPD52L2,
NDRG3, RPS14, PAAT, CALR3, KHK, ABCC10, NFS1, YAE1, CCND3, TNNT1, MYO7A, NCAPH, PPIP5K2, CDKL3, CNTNAP5, NHLRC4, FAM221A, MGARP, CLDN34, SRI, RASGRP2, FOLR1, NXT1, TUT1, EPB41L1,
ZNF107, TMX1, ANG, FAM43A, AADAT, FAM47E, HOMER1, RIC3, EEIG2, SNTG2, CDK8, SRL, SWSAP1, CTIF, PBRM1, SNAP29, GFRA1, GPR157, FYN, CENPE, FASTKD1, DIS3, RPS6KB2, MRPL47, ATXN7L3B,
DMAC2L, TTI2, ABCA7, SMPD2, HIGD2B, CAPZA2, SRGAP2C, USP28, HPS1, SLC39A13, PIEZO1, PHACTR4, SMPD4, MEPCE, ZNF827, PPIF, PQBP1, SNX13, PLK2, LRRC43, AKT1S1, ZMYM6, NSMCE1, IRF2BPL, PRR5L,
DHDH, OLA1, AVL9, SESN1, DUSP6, IVNS1ABP, TEP1, TMEM256, CTNNAL1, NRIP3, TEX14, HOXA5, GET3, FAM217B, MAPKBP1, MTO1, DOP1A, PRSS50, IGFBPL1, PMPCA, ZNF23, ELAVL1, MARCHF8, RDH11, IGLV9-49,
CDC45, SEC23IP, UQCC3, UNG, TOR1AIP1, UTP15, BCL9, MBOAT7, OPN1SW, RRP8, EP400, SIL1, ALDH9A1, CDC26, WFIKKN2, OVCH1, AP1G1, SERGEF, C2CD5, CEP85L, ZNF84, MAF1, GLI3, RASSF1, LGI4,
SF3B6, JUN, POGLUT2, KANSL1, MAEA, NSG1, CCSER2, ZFP1, C9orf43, PCBP4, MUTYH, TSLIG3B, CT55, MDK, CKAP5, THG1L, TENT5D, TFCP2, LMO7DN, RPS3A, ZNF391, RPL32, PTPRN, P2RX2, FIGNL1,
ABHD16B, BABAM1, PLEKHJ1, KCTD8, TAF5, DNASE2, GTF2E1, KCNH5, MED29, LRRC23, CRYAB, ZNF492, GRK5, MAT2A, ZW10, FCHO2, XBP1, AIP, GOLGA4, CIRSR, ZNF682, TRMT10C, TM9SF4, HAGHL, RABGAP1L,
BRSK2, TNFRSF6B, ASAH2B, SIRAL2, CPEB1, BMF, HYLS1, KRTAP10-6, YIF1B, SLC33A2, DCPS, DSE, PDK3, EPS8L1, PSMB8, SRPRB, DDX27, MAFA, DHX36, ADAM22, PEX2, PPIB, KLHL17, DHRS12, KLHL15,
DEPDC1, LYNX1-SLURP2, NKRF, HNRNPA1L3, EPPK1, INTS4, PLEKHA4, MAGI1, TSG101, SHMT2, FBXO17, DYRK4, FCRLB, BUB1B, SLC9A7, LBH, GRPEL2, CPLANE1, CDK5RAP1, ANKRD54, ZNF77, ZNF518B, ALDOA, MED9, SIRT5,
SLC2A4, AKAP13, TIMM13, ULK3, STX18, STING1, TSGA13, SLFN11, IFT57, RTN4RL1, AGO4, KRR1, CNOT10, ABHD2, BBLN, GPI, TDP2, UBXN4, ORC6, USP35, DECR1, MIPEP, RPP38, FGF5, PMS2,
ADAM9, TPM2, OTULIN, URM1, ADNP2, LTO1, GLA, TKFC, SNX18, CHAC1, ANKRD46, ATP6V1G2, TFRC, NEDD8-MDP1, C8orf58, CLTB, TAPT1, WDCP, CAPRIN2, GATB, TUT4, SNX21, CAPZA1, COX11, AIFM1,
ANKMY1, VAV3, ZDHHC12, BLTP3A, DNAJA2, HEPHL1, NOC4L, HEATR5B, NAPA, AP5B1, HINT1, ARMCX5, AASDHPPT, PEX10, GPR137C, AGL, CPEB2, TFF3, PPEF1, KCNN3, ITSN1, MPDU1, SH3GLB1, XRCC5, ZNF624,
ABT1, FAM78B, SLC19A2, ATF7IP, IGLJ7, NEK6, ZNF727, CIITA, FAM241B, DHX57, RAB1A, CALML3, CFAP90, GADD45B, MYNN, DLL1, COQ7, TRAV39, GFAP, DAB2, GCLC, SNX12, SSBP3, DNAAF4, CHORDC1,
PYCR1, BMS1, RAB4B, PANO1, PICALM, USP2, C8orf44, CAPRIN1, WDR90, OR10H4, MAP3K7CL, GTF3C5, BLM, MACC1, NEDD4L, TGFB3, BAG2, ITGAX, MAMDC2, FOS, RAD51AP2, PHAF1, B3GAT3, DDX43, TPK1,
ZNF3, SAR1A, ADAMTSL3, IGF2BP2, PSMD7, SLX9, EVPL, CLN5, USP24, EIF2AK4, HSPB2-C11orf52, MAP4K5, ERI2, DLK2, ACACA, CCDC69, SPOUT1, STARD7, ARAP1, PEBP4, SAPCD2, CTNNB1, FBRSL1, MUC1, SLC27A2,
RPS10, OST4, VPS33B, ZNF280C, TNFAIP6, SOD2, C6orf62, NBPF1, POLDIP2, VPS41, SELENOH, ATOSA, IWS1, MTFR2, ZMAT2, CDK20, CCNC, CYBC1, FAM3C, ZNF250, FAM162A, KIT, SEM1, DHTKD1, ATAD3B,
MAD1L1, GALNT11, LRRC74B, PIGP, VHL, ZFAND2B, CTU1, UBE2D3, NPB, HCCS, EHD1, FKBP9, LRRCC1, AP5Z1, MTX1, PDE6G, MBNL1, IFNLR1, EGLN2, SLC17A7, GMPR2, ZNF749, TMEM39A, TGS1, DCAF7,
PPIL4, COG2, CHI3L1, TMEM79, H2BC13, TSLP, SLC16A1, GPBP1, ID1, GSN, FRMD5, CZIB, SULF1, H2BC4, LRCH4, RNF11, IPO4, CDC23, PDCD2, KHDRBS1, TAF1B, CA14, DCUN1D4, RYR3, ZNF880,
TMPRSS12, TMEM269, XPO4, FXYD5, SERP1, DIABLO, NUBPL, HDAC5, BTBD1, CCDC88A, RUBCN, CD9, VIPR2, ZBED8L, PREX1, CTPS2, MAGT1, NUDCD1, CEP97, RSBN1L, TCEANC2, ZNF214, PA2G4, MBP, CTDP1,
PPP1R42, C1orf198, IFT22, ZSWIM7, FNDC5, ATP6AP2, KIF2A, FTSJ1, TTLL5, HSP90AB1, CLCN2, XYLT2, PRORP, SRD5A3, CSNK1G1, NOL6, ERBB4, KRABD3, ANKS6, KCNMB3, ZNF699, ERICH6, EEF2K, UQCC6, HSPB6,
ARL5A, ANKH, COMMD2, SYNGAP1, FAIM, ATP6V1G2-DDX39B, COX7B, ENC1, TMBIM6, PDK1, ACVR2B, CLOCK, WSCD2, DSC1, FLNC, HLTF, ABCD3, MARK3, SAXO6, ZDHHC4, COG5, OAT, EMD, CDC25B, KRCC1,
PHF20L1, MED12L, PGLS, AUNIP, VEZT, SSH2, EFHB, SPRED3, RASAL1, POU4F2, AFTPH, MCIDAS, SIAH1, ZNF254, RIPPLY2, RSL24D1, HMGCR, ODAD1, HERPUD2, MID1, ADORA1, PPP1R3B, ZNF551, TRIM11, TMEM238,
SLC38A9, DGKH, TMEM52, HADHA, PGBD3, CCT6B, CHAF1A, ANKRD18B, R3HDM2, RBFOX2, TTC12, RAP1GDS1, SUOX, COX7C, IFT81, NOCT, H2AC20, BLTP1, UBE2G1, SH2D4B, PLPPR2, RGS4, DEUP1, COMMD1, SH2B1,
MRPL34, CLIP3, CREBRF, CADPS2, CLIP2, TBC1D31, GPX7, DTWD1, CTNNA1, PUM1, TMEM218, SLC6A6, BCLAF1, H2BC12, MRPL44, PPP1R3F, TMA7, SH2D3C, LNP1, ATG16L1, FHIP2B, OR10A3, TIMP2, SLC9B1, NEK3,
PIPOX, WDR1, PLXNA4, SEC14L1, MYL4, EXO1, MOV10L1, LRRC8E, BRF2, TMEM254, IMMP2L, MAGED1, STC2, CEP44, CREBZF, GNPDA1, DUSP18, PCMTD1, PHF12, FIG4, UBE2B, DRAM2, TSPO, RTKN, COX8C,
ABHD10, UBL3, IL10RB, TOB1, GRIN2B, H2BC3, PDPR, DDR1, DERL2, PHYHIP, UQCR10, AAAS, LCA5, INTS9, ETF1, ELAVL3, MTMR4, ASPHD1, PAPOLA, RMDN3, DDX47, VAPB, PIGZ, SLC22A14, RPAP2,
DDX24, DBT, E2F8, RPUSD4, SMARCA4, DNAJB6, OR52E4, KLHL7, MRPS2, SYF2, PIGO, DCAF5, SEMA3C, RSPH9, P3H1, RXRB, PSMD11, GUF1, PIGT, CCR7, CCDC138, NRXN1, LAMTOR3, JTB, LRRC57,
CHP2, KLRC1, MRPL2, MRPS18B, PPCDC, MMEL1, SENP5, LRBA, H2BC5, ZNF354C, LYRM7, TSGA10, SPATA24, ETV6, BTBD7, MTFR1, ZNF324B, PTPRS, RPS19, KAT2A, TTLL7, EMP1, PLCH1, DPYSL3, PURG,
BCL2L12, MRFAP1, MIX23, TMEM217, TRIM7, POLH, MCAM, NAA50, ZNF671, MLF2, ARB2A, ZCWPW1, SORL1, DCTN4, FAM184A, ADAM17, GRN, ERC1, HM13, PPP4R3A, SPACA5, GINS3, NAF1, MYBBP1A, PCDHAC1,
EVL, C11orf68, KHDC1L, SPRY1, RUFY2, ZNF529, KLHL12, TRIM16L, TMEM106C, DPP3, TRGV8, SEC24A, TCF12, SLC39A8, TCERG1, ASB7, PAXBP1, PEMT, AHSA2P, CYB5R3, SNRPD3, PODXL2, GOLGB1, C19orf18, DHFR,
VWA7, PHF1, CIBAR1, TRIP4, MTMR7, PTMA, TRMT10B, CCR1, HRCT1, POP1, TSSK6, B4GALNT3, P2RY1, JRKL, U2AF1L4, CRLS1, ITGA3, SAP30L, RAB26, GP1BB, EHD3, CCDC61, HRK, MAX, ATE1,
ZNF337, BMP8B, P2RX7, ZBTB10, FOXA1, KIF18A, LRAT, LRRC47, SYNRG, TDG, ATP5MJ, REST, EIF4EBP2, F8, FGF11, DNAAF2, ZFPM2, SELENOM, TMEM168, SZT2, ITGB1BP1, PHRF1, WNT1, DISP1, HUWE1,
ANKRD7, GAD1, CLDN23, BOC, DNHD1, BANP, SLC2A10, NAA20, IDUA, CSNK1G2, IKBIP, ZNF780B, ATP6V1H, HNRNPC, MBTD1, TFE3, GJB1, GLS2, KRTAP19-1, HOXA6, MRPL50, EIF4G3, NFIC, PDXDC1, MGRN1,
YTHDC2, SLC27A5, BNIP2, SRRM5, RIOK1, RAPGEFL1, SELENOF, GNG12, OGFOD2, GCHFR, ALDH3B2, ABTB2, METTL16, METAP1D, UQCC5, ICAM1, FRMD8, GRPR, PARPBP, SDE2, CLK4, DYNC2I1, ATP5MC1, PROSER3, SLC25A24,
SDR16C5, UBE2V2, COL1A2, TMEM248, PRKACB, MIA, GLIS2, ZNF317, RNF4, NUDT13, TARBP2, NUDT22, ACAA1, TIMM17A, MED21, MYO1F, OR9G1, VPS54, NFKB1, MLH3, QKI, GINM1, PTGES3L, EGLN3, ADPRM,
SLC35A1, DDI2, C3orf86P, CYFIP2, CPT2, PER1, ZDHHC7, SDCBP, PDK4, PPP2R3B, STEEP1, MMP14, FANCM, SURF1, GPR176, HSPB8, RIPK3, SREBF1, PIERCE2, SNRPC, TNFAIP8, VTA1, TMEM71, LMBRD1, C16orf95,
LEPR, ABCD4, GLUD1, STEAP1, NEBL, ACSL3, GPR153, TRIM45, RELL1, COMMD3, PCSK9, ZNF426, ZCCHC7, PM20D2, ZBTB12, CRBN, PRMT1, RMDN1, YAP1, AMZ1, KRTAP10-4, HEXIM1, PTPRG, RBM47, ZNF554,
CLPTM1, ZMYND12, ZNF45, EFS, STAG3, USP42, ANKRD11, GTF2IRD1, FUBP1, GPC2, HIBADH, SAP130, SSR2, ZMAT1, FAM53C, GOLGA8B, KMT5A, WDR44, RPL22, C3orf80, PRRG3, UACA, KNL1, EXOG, QTRT1,
CELSR3, C2orf15, RAB11FIP5, DALRD3, TEX28, TMEM256-PLSCR3, NTMT1, CCDC7, PPY, VPS36, EIF5A2, TMEM105, ACP6, TLR6, PSD3, NDST4, SYNCRIP, CGB7, WDR12, ARFRP1, HLCS, SAXO1, TAP1, TMEM59, CABP4,
PDLIM7, SH2D5, EEF1AKMT1, MSH3, ABCA8, PTPRF, SESN2, TMEM161A, THAP6, ZNF738, CBLN3, HKDC1, PPP1R14B, COQ10A, ATP6V1D, NDUFA12, ZNF253, EIF5, L3MBTL1, CLIC1, EXOC7, H2BC21, ZNF408, EPC1, ADAM32,
BRD3, BTBD9, RPN2, SYS1, SRSF9, CCND2, ZNF91, VASH2, LOC101059915, AQP4, DACT3, B4GALT7, CD8A, PDCD10, SAMD10, ANO7, RIF1, RAB5IF, C10orf67, B4GALT6, SPCS2, TMEM126A, SPG21, PARL, ZNF385B,
GTF2H1, DSCR4, SLC25A10, UBA1, FAM221B, BEGAIN, SRP68, CDPF1, TIMM44, ZBTB17, RPLP1, AGPAT2, DNAAF5, ATP2B2, BAG3, TMEM117, TBCA, LRRD1, NFATC2, RBM17, TNRC18, APBB3, SLC7A5, TMEM231, GOLGA1,
TMEM8B, MUL1, DPAGT1, SGF29, TRPM8, FIRRM, CEP72, PHF14, ILF2, RBCK1, SCNN1G, PRKAA1, ANKRD62, CTBP2, BCOR, MRPS23, SCAP, MON1A, PTP4A2, U2AF2, KIAA1958, MAP2K7, RUMY2, HNRNPH1, KCTD9,
CABP7, TRIM28, TMEM223, PPP1R15A, STX11, HIPK2, IGF2BP1, RASSF6, DLX2, BDH2, MRPL33, HSF1, RLBP1, RPH3AL, PLXNA2, POLD2, ZBTB21, TIMM23B, SHPK, NRBP2, TMTC1, CDCA7, SPAG17, ZNF22, ST6GALNAC6,
DDX49, TYW1, ZNF608, TMEM41A, C17orf58, FAM216A, H2BC11, TBC1D32, CYYR1, SLCO4C1, USP51, WFDC3, PRDM4, PLD3, BBOX1, C19orf73, POM121C, SACK1H, WDR35, MTERF4, SFPQ, UTP3, CLTCL1, DHX15, ZDHHC13,
CFD, PCGF5, RELA, H2BC17, AFG3L2, HAUS7, DUSP28, ZNF607, PGM2, TOM1L2, TAF4, SFMBT2, PCDHGA6, CBX1, TRAM2, NUP88, PIP5KL1, INTS3, HOXC13, SNX16, PLEKHG4, PCGF1, EPHA3, SDCBP2, ZSCAN21,
TAF1D, CISD1, PCYT1B, OGDH, IL1R2, MAGEB2, CBR4, CHCHD2, PANK3, NFASC, GMIP, CUL1, CTNNBIP1, CCDC191, CCT2, CD2BP2, TNPO2, NME3, PARP4, PIK3C3, INAFM1, ZNF484, EMP2, CHRNA4, ATRNL1,
SIRT4, ZSCAN16, HDAC10, GADD45GIP1, TXLNG, SRPRA, NUP214, OPA1, TIMM8B, EEF1AKMT4, ZNF35, PCCB, MAD2L1, RESF1, SSNA1, MRPS22, TUBB6, FCHO1, SNAPC2, SQOR, CFAP68, MAN2C1, SLC25A38, WWC3, PARD6B,
LSP1, ZNF396, NOAZFP, CHTOP, GNAS, DDX1, GAK, CCNJL, GNB2, PPP6R1, ETV1, LIMK2, GALR3, GALP, YEATS4, ANKRD16, MFSD12, ZNF81, SOCS6, GATAD1, GPA33, FRAT2, DCUN1D5, GIPC2, BCL2L13,
TPCN1, RAPGEF3, FGL1, MAGEB1, ZNF540, BTAF1, MED13L, UCMA, TXNDC15, MVK, TBC1D9, VPS4A, EEFSEC, SCAF8, PI4K2A, RAB11A, LPAR1, KIAA1143, ITGA2B, SS18L1, C19orf44, PARD3B, CCN4, RBL1, CSGALNACT2,
DUSP1, COPS4, SFSWAP, ASNSD1, TRAV8-1, PMS1, XYLT1, PDAP1, ARF4, RPL15, ZNF621, PPP1R35, PKDCC, TARS2, BYSL, DTL, LRTOMT, SSX2IP, KLHL24, ZNF844, FES, ADAD2, PRADC1, MED31, RIPOR1,
GPAT4, COL6A3, PTCD3, ASPSCR1, ELMO1, PAPOLB, PERM1, INTS13, TRA2A, PTTG1IP, DNASE1L3, AQP10, METTL26, ATPAF2, CWC15, KLHDC8B, SWT1, RPF2, NKAP, SPIN2B, CDK2, C1RL, GFM1, PDXK, ARMC10,
RPP21, PSMB6, CYP2W1, PCDH1, APPL1, LRCH3, CYTL1, ERAL1, NPHP3, PAK1IP1, AMIGO3, ADGRD1, MEIS1, NDUFB7, GIGYF2, COQ9, ARFIP2, EED, SASS6, SERAC1, ATN1, MZT1, GOLPH3, DAZAP1, HHIPL2,
ARRDC3, MOCOS, SF3B3, HSPB2, CENPS-CORT, ANKRD40, PUM2, SOCS1, APTX, GDI2, SKP2, AIF1, AGMAT, THAP5, ENKD1, ASXL1, TREML2, HMGXB4, TMEM70, THAP10, TSEN15, FBRS, VRTN, DCTN5, SYMPK,
ZFP82, SPG11, SLC27A4, SPDL1, SNX19, L3MBTL4, KTI12, THBS4, AGPAT1, INPP5K, ASH1L, APOL2, SPTSSB, CDK11A, MGAT4B, BBS4, ZNF561, EIF1, BCKDHB, AKAP8, RSPH14, VPS51, FEZ2, ARHGAP24, CDK5RAP2,
ILKAP, TNFRSF10B, HIGD1A, FOSB, DUSP7, MBD1, MORF4L1, SLC35A3, ZNF616, PSTPIP2, MRPS28, MAPT, UBA2, NUP62CL, SEPTIN5, ZNF280A, ASNS, ECHDC1, NUDT5, NEDD9, RMDN2, MLX, HINT3, MXRA8, CCDC18,
NSUN3, LRRC63, ABCC12, ST3GAL2, ROBO1, GZMM, ZNF182, AP3M2, VCPIP1, MAP3K5, LTBR, ZNF264, NDC80, COQ4, PHLDB1, ASGR1, ZNF232, TRDMT1, EIPR1, MAB21L2, GATC, NKIRAS2, AMOTL1, ATP1B3, TNFRSF1A,
EIF2D, DYNC1LI2, SEMA6A, CCDC180, FBXO30, ROCK2, SOFU1, CHCHD5, DGAT2, FAM149B1, SNTB2, MST1, NTS, CD19, B4GALNT1, NEK7, PSME2, MEIOC, GSR, AGFG1, MGME1, WDFY1, ENTREP1, LAMTOR2, STARD6,
UBXN6, ACTR1A, ANKRD42, EIF4EBP1, JPT1, ZNF136, CDC14B, DGCR8, TBC1D10B, AVEN, ATPSCKMT, AIRIM, SLC25A14, TOMM20L, SKA3, DIS3L2, FARP1, ZBTB14, NDUFA3, LRRC52, ARNT, GGH, PEDS1-UBE2V1, SFT2D3, PXMP4,
FAM234A, VPS4B, ELOC, PARS2, GABRE, ARPC1B, MCUB, RAB36, CPEB4, ITCH, MRPS15, ZSCAN18, MCRIP2, WBP2NL, NDUFAB1, C1QBP, ZC3H8, ANK2, PAN2, LRSAM1, DHX9, ORC2, PWWP3A, NPTX2, RPS21,
CRELD2, ARMH1, SDHD, VPS13B, COMMD10, CDC6, MARVELD1, SYK, TNKS2, ARL2-SNX15, ZNHIT1, ALKBH4, IL24, FOXL2, MORC2, C6orf141, RTN2, WDR76, LARS1, TMEM267, LHFPL4, UBXN2A, FTSJ3, SH3BP5L, SLC38A6,
TOX2, EIF2S1, ATP6V1E1, WDR87, PAGE2B, NUP210L, MKRN2, HTATSF1, TPST2, TPGS1, RFFL, PNLIPRP1, PAN3, DCAF17, ACAD8, ARHGAP26, SLC25A44, YARS1, ZGPAT, RAB11FIP1, GPBP1L1, C14orf132, POP5, KLHL20, NIPAL3,
HDAC3, CCNO, ATP2A3, STRIP1, FXR1, TLE3, CLMP, PDCL2, GRIPAP1, CNDP2, UCK2, EXOSC4, KDM5C, HSPBP1, DTYMK, FAM78A, ACAP3, SELENOT, TIMM8A, SLIRP-OT1, PSMD14, TSACC, CHEK2, TTF2, SULT6B1,
DPCD, GPHRA, ESS2, ZNF696, MRPS16, SLC35B4, PTCD2, TTLL13, NDUFAF2, FOXJ2, UGP2, C3orf52, KLHDC8A, CLK1, TRMT61B, SYNJ2BP, LYPLA2, TUBGCP4, DDX21, EOLA1, LRRC27, PTPRZ1, MYO6, SNX25, SNX30,
PCIF1, PC, DNAJC24, FMO4, AKR1E2, TMED3, P4HA1, AKNAD1, CYTH4, ABI3BP, DOCK6, ATXN3, ZBTB49, ZNF431, MRPL3, FAM218A, AGPS, ALG11, MACO1, ANO10, MOB3A, CCNB3, PI4KB, MS4A3, SLC25A22,
NUP62, ARMC8, ZNF879, PRPF31, C20orf141, MED23, C1QA, GDPD5, JUNB, FSD1, LSAMP, PITPNC1, CPT1C, CYLD, CMTM4, RANBP6, PBX1, VPS39, KIFBP, ALDH7A1, JSRP1, RPS6KA4, HS3ST3A1, LMCD1, ZMIZ1,
FANK1, RRAS2, DLC1, MRPL55, TMEM208, MMP15, RBM34, TMEM94, AKAP11, IKZF5, DST, ZSCAN20, ASPDH, USP32, ALDH3A2, ALKBH5, SART3, FBXO5, UTRN, GRHPR, BRD8, FRMD6, SLC25A29, MSANTD2, RAI14,
HNRNPUL1, EIF4E, AQP11, ELAC2, ZNF878, DYNC2H1, USP49, ZNF33B, LPIN3, PDCD7, PTS, KMT5B, HSD17B6, ACAD9, IMP3, RNF121, FAM240A, FBXO9, CNGA1, IL1RN, IL5RA, DTNA, ZSCAN26, CCDC57, SUPT3H,
CDC20, RPS9, DDX39A, SPR, ZNF34, ARID1B, GPCPD1, SULT2B1, PITHD1, MSL2, ANXA2, ACVRL1, WDR43, SH3YL1, EXOC8, ACSS1, KPNB1, TFIP11, GSTZ1, PCYOX1L, RSU1, SPATA2, TALDO1, FAM168B, JAK3,
CATSPER4, IFFO1, ZNF599, BCORL1, SLC29A1, ZNF683, STK40, VAMP2, ACTR5, TBC1D7, SERINC1, CSNK1E, DIAPH1, VWA5A, DISC1, CPXM1, HMGN2, TMEM120B, CLEC16A, ZP3, STXBP1, ADCY8, PTP4A1, ABCB7, SAMHD1,
PHB1, HDAC8, MGAT1, LUC7L, RMP64, SUB1, IPCEF1, GPNMB, SERTAD1, MRPS18C, ZNF521, MIF, FPGT, ATR, BUD13, STK11IP, ATG101, LNPK, SNU13, FRA10AC1, RTTN, AARS2, UMPS, SGSM3, ZNF416,
ROCK1, FAM3A, EEF1D, ANXA11, ECE2, TMEM14C, IAH1, ZNF267, ZNF610, AHI1, AMFR, RHOC, FAM110A, THAP1, DEDD, TRIM52, LRRK1, NIN, SEMA4C, SLC25A51, ACBD7, SEPTIN9, CLUL1, SLC10A7, MTHFD1L,
B3GNT8, SSR3, CACHD1, NEGR1, COASY, FAM185A, NCBP2AS2, CRY1, ZNF205, SLC5A9, FMNL3, RSL1D1, NAGK, TMEM97, TRMT5, GARNL3, ATP13A3, BRMS1L, TJP2, RPL36A-HNRNPH2, SRD5A1, OMA1, LTAP1, TM4SF1, NRL,
SLC7A10, MRPS35, ANKAR, DYNLT1, HYI, USP6NL, NADSYN1, CCM2, HCFC2, UBE2Q2, CPSF6, SLC25A1, MAPK15, RPS12, RING1, SHLD1, IFT54, FBN1, SETD4, TASP1, APOBEC3G, USP36, FDFT1, TSPAN12, KCTD20,
MRRF, ATXN2L, PRMT6, TBC1D2, KIAA1614, SYCN, ITPR1, TMEM138, FOXRED2, BCL6, HPS6, SLC49A4, CCNG1, SYCE2, ZFP69B, TRHDE, SMARCD1, HROB, LSM1, ABCG1, ATP6AP1, CAGE1, NCBP2, B4GALT5, RPL12,
PLCG2, YTHDC1, VDAC1, UPF2, PIK3CA, S100B, SIPA1L3, FKTN, PRIMPOL, NUP54, REPIN1, ZNF638, PIGY, CORO1B, HPN, CACNA1A, PCGF3, NDUFB10, PCED1B, NACA, PMVK, UCKL1, GPATCH2, FGFR1OP2, CACNA1E,
TGIF2-RAB5IF, MTF1, SOCS2, TRIM44, C1D, DIO1, ADCY4, ZBTB6, ATP7B, ABLIM3, PATL1, ACAA2, TMEM190, SHKBP1, LIME1, ATP5F1EP2, RNH1, PKIB, ABHD14B, POFUT3, ZFP91-CNTF, CRKL, ULBP1, FKBP4, NDUFA13,
NT5C, NRAS, MNMIP1, RPS18, RPUSD1, RCE1, TNFSF4, HMGCS1, NOS1, CCDC125, P4HB, TIMCC, NR2C2AP, REC114, UTP20, PPP1CB, HSPA14, CCDC122, DIP2A, DPH2, HACD1, TRPC3, PTK2B, CALR, CHN2,
DNAAF6, TSC22D3, MCTS1, SLC22A5, CALU, FAM161A, TEAD2, ATIC, MBTPS2, LOXL1, MFSD8, FNIP2, GMCL1, SHC4, ZEB2, CDNF, ZSWIM2, NIBAN1, TMEM205, OSGIN1, BCL7B, MAST4, FN1, DPYSL2, GLIPR2,
JMJD4, ASF1A, TMEM186, METTL8, DUS2, PRKAR1A, B9D1, PSMA7, GPD1L, CXorf58, VPS35L, GRK3, RNF145, NHLRC2, TMEM101, PIGBOS1, ALS2, KLHL27, PIK3R2, MED1, PPT2, C1orf74, TPRG1, HSF5, CAD,
RAB7A, THOP1, C1QL1, GIPR, STRAP, RWDD1, H1-3, NREP, PLAGL2, MANF, CFAP119, MRPL12, FAM133B, JMJD1C, TNFRSF25, NDUFS5, NDRG2, NIBAN2, NCKAP1, SCOC, PLEKHA8, LDHA, SELENOK, MRNIP, PPFIA2,
POM121, TBC1D22B, STIMATE-MUSTN1, KRTAP10-5, SLC35E3, CERT1, PSMB7, SHPRH, ATP5MF, CDK4, CARS2, CRYM, SCYL1, ZMYND15, CNN3, SIGMAR1, CDKN3, INTS2, NLRP6, RERE, CISD3, TMEM17, HAT1, IL4I1, ELL,
TXK, HTR1E, PTGES2, MYORG, METTL27, ZC3H13, LHX4, PCDHGA4, GYS1, ANKRD53, BNIP3, CREBBP, ZNF334, CRAMP1, LMTK3, CAMK2G, MRPS10, ELP6, C9orf78, HES6, TCEANC, CAVIN3, FNBP4, APOLD1, FOXN4,
ITGA5, CDC25A, TMEM219, KCNJ5-AS1, ZNF165, RABEP1, ZNF821, ELOVL4, ARHGAP19, AFF1, PDLIM1, TTC32, NDUFA10, PHF19, ZNF394, ACOT9, TBKBP1, MFGE8, TBCE, FBXO45, TEX15, DNAJC11, MTCP1, MRPS12, DOLPP1,
LAMTOR5, TUBB2B, STX10, BRK1, CASTOR1, SFMBT1, CCKBR, SPOCD1, N4BP2L2, FLNA, ARHGAP11B, ATM, PCDH9, DBI, HACD2, CGAS, USP16, EMILIN2, GNA11, VKORC1, MORN1, ZNF675, PDPK1, XRCC4, CD74,
HCN3, POLE, SLMAP, C2CD2L, POLD3, ANKRD2, RPL28, RAB5A, NOC3L, PACRGL, SLC16A3, DARS2, ARK2N, SEPTIN2, UTP14A, ZHX1, PRKDC, SLC23A2, GMNC, SH3KBP1, ARHGAP11A, TOB2, PIF1, JDP2, SPC24,
TADA3, KIF11, MCM3, ING1, RPL19, EEF1AKMT4-ECE2, STAM2, CSTPP1, SLC4A8, BICDL1, ILRUN, ZNF568, MASP2, LYSET, PREP, BTG1, CHRNA1, CRK, ADGRE3, STRN, STYK1, UBXN1, MTF2, HADH, NUS1,
SLC27A1, EYA3, CASC3, CLSPN, DNAJA1, CCNJ, PARP11, POLR3H, NOLC1, SLC7A7, CEP295, DAPL1, PRICKLE2, UBE2N, NUDT21, EP300, KDM4C, DLEU1, EEF1G, C9orf40, ARHGEF19, LRP10, DEF6, ZC3H7A, ATXN10,
CDKL2, CD70, EXOC3, GNG4, ACYP2, ZNF486, HDDC3, AXIN1, SCIN, ATP5ME, POMT2, NEDD1, SEC22B, WDR36, NUF2, ZNRD2, BTBD2, AOPEP, ZNF668, VPS25, CFLAR, ALDOC, CEP164, INTS6, ZNF319,
NID1, GFUS, NEK2, BRD2, DYNLL1, STRN4, TJP3, EIF2S2, METTL1, BAIAP2, CDR2, ZNF700, C5orf24, RNASEH2A, NFKBIB, LRG1, NAPG, CTSC, ZNF778, SCNN1B, RNF213, UBE4B, SPARC, MEIOB, EEPD1,
COQ8B, COTL1, FLT3, RRN3, MOSPD3, PCID2, LOC441493, METTL13, ATP11C, ABCC8, C14orf93, GPLD1, MYOM3, POLR3K, ETV4, SMG7, PUSL1, UTP11, KCNQ2, MED24, RBPJL, ZBED3, MYCBP2, BCKDK, CENPA

Transcription factor: SETDB1 (SET domain bifurcated histone lysine methyltransferase 1)
